Acute Coronary Syndrome
Homo sapiens, miEAA, MNDR precursor

microRNAs (136):
- hsa-let-7a-1
- hsa-let-7a-2
- hsa-let-7a-3
- hsa-let-7f-1
- hsa-let-7f-2
- hsa-mir-101-1
- hsa-mir-101-2
- hsa-mir-103a-1
- hsa-mir-103a-2
- hsa-mir-103b-1
- hsa-mir-103b-2
- hsa-mir-105-1
- hsa-mir-105-2
- hsa-mir-1184-1
- hsa-mir-1233-1
- hsa-mir-1233-2
- hsa-mir-124-1
- hsa-mir-124-2
- hsa-mir-124-3
- hsa-mir-125b-1
- hsa-mir-125b-2
- hsa-mir-128-1
- hsa-mir-128-2
- hsa-mir-1285-1
- hsa-mir-1285-2
- hsa-mir-129-1
- hsa-mir-129-2
- hsa-mir-1302-1
- hsa-mir-1302-2
- hsa-mir-1302-3
- hsa-mir-1302-4
- hsa-mir-1302-5
- hsa-mir-1302-6
- hsa-mir-1302-7
- hsa-mir-1302-8
- hsa-mir-135a-1
- hsa-mir-135a-2
- hsa-mir-138-1
- hsa-mir-138-2
- hsa-mir-151a
- hsa-mir-153-1
- hsa-mir-153-2
- hsa-mir-16-1
- hsa-mir-16-2
- hsa-mir-181a-1
- hsa-mir-181a-2
- hsa-mir-181b-1
- hsa-mir-181b-2
- hsa-mir-194-1
- hsa-mir-194-2
- hsa-mir-196a-1
- hsa-mir-196a-2
- hsa-mir-1972-1
- hsa-mir-199a-1
- hsa-mir-199a-2
- hsa-mir-19b-1
- hsa-mir-19b-2
- hsa-mir-203a
- hsa-mir-218-1
- hsa-mir-218-2
- hsa-mir-24-1
- hsa-mir-24-2
- hsa-mir-26a-2
- hsa-mir-29b-1
- hsa-mir-29b-2
- hsa-mir-30c-1
- hsa-mir-30c-2
- hsa-mir-3130-1
- hsa-mir-3130-2
- hsa-mir-3179-1
- hsa-mir-3179-2
- hsa-mir-3179-3
- hsa-mir-320b-1
- hsa-mir-320b-2
- hsa-mir-320c-1
- hsa-mir-320c-2
- hsa-mir-320d-1
- hsa-mir-320d-2
- hsa-mir-329-1
- hsa-mir-329-2
- hsa-mir-371a
- hsa-mir-376a-1
- hsa-mir-376a-2
- hsa-mir-378d-1
- hsa-mir-378d-2
- hsa-mir-450a-1
- hsa-mir-450a-2
- hsa-mir-451a
- hsa-mir-486-1
- hsa-mir-509-1
- hsa-mir-509-2
- hsa-mir-509-3
- hsa-mir-512-1
- hsa-mir-512-2
- hsa-mir-513a-1
- hsa-mir-513a-2
- hsa-mir-514a-1
- hsa-mir-514a-2
- hsa-mir-514a-3
- hsa-mir-515-1
- hsa-mir-515-2
- hsa-mir-516a-1
- hsa-mir-516a-2
- hsa-mir-516b-1
- hsa-mir-516b-2
- hsa-mir-518a-1
- hsa-mir-518a-2
- hsa-mir-519a-1
- hsa-mir-519a-2
- hsa-mir-521-1
- hsa-mir-521-2
- hsa-mir-526a-1
- hsa-mir-526a-2
- hsa-mir-548a-1
- hsa-mir-548a-2
- hsa-mir-548a-3
- hsa-mir-548d-1
- hsa-mir-548d-2
- hsa-mir-550a-1
- hsa-mir-550a-2
- hsa-mir-550a-3
- hsa-mir-550b-1
- hsa-mir-550b-2
- hsa-mir-663a
- hsa-mir-664a
- hsa-mir-7-1
- hsa-mir-7-2
- hsa-mir-7-3
- hsa-mir-9-1
- hsa-mir-9-2
- hsa-mir-9-3
- hsa-mir-92a-1
- hsa-mir-92a-2
- hsa-mir-941-1
- hsa-mir-941-3
- hsa-mir-941-4
